Organism: Homo sapiens
Source: LncTarD

Positively regulated targets (1):
- FGFR1 (fibroblast growth factor receptor 1): Osteoarthritis, ceRNA(miR-376-3p), cancer progression(+);cell proliferation(+);inflammatory response(+);apoptosis process(-); PMID 31297857

Regulator (lncRNA or gene): TNFSF10 (TNF superfamily member 10)
